# hsa-miR-380

Organism: Homo sapiens
Source: Harmonizome dataset TargetScan Predicted Nonconserved microRNA Targets
Set type: microRNA
Association: target gene-microRNA associations predicted using nonconserved miRNA seed sequences
Measurement: association by computational motif search

microRNA 380. microRNAs (miRNAs) are short (20-24 nt) non-coding RNAs that are involved in post-transcriptional regulation of gene expression in multicellular organisms by affecting both the stability and translation of mRNAs. miRNAs are transcribed by RNA polymerase II as part of capped and polyadenylated primary transcripts (pri-miRNAs) that can be either protein-coding or non-coding. The primary transcript is cleaved by the Drosha ribonuclease III enzyme to produce an approximately 70-nt stem-loop precursor miRNA (pre-miRNA), which is further cleaved by the cytoplasmic Dicer ribonuclease to generate the mature miRNA and antisense miRNA star (miRNA*) products. The mature miRNA is incorporated into a RNA-induced silencing complex (RISC), which recognizes target mRNAs through imperfect base pairing with the miRNA and most commonly results in translational inhibition or destabilization of the target mRNA. The RefSeq represents the predicted microRNA stem-loop. [provided by RefSeq, Sep 2009] (NCBI Entrez Gene Database, 494329)

Genes (497):
UGT2A1, FSD1L, ZFYVE16, CEP192, PNRC1, CFAP300, BAG1, CCDC73, ZNF701, SYDE2, UBR7, ABCC9, NETO2, DPY19L3, UGDH, PHTF2, IP6K2, LRRC31, FBXO36, HEATR5A, KRTAP4-1, SHPRH, TPTE, IAPP, CSRNP3,
PHF14, ENO4, UGT2A2, SLC2A14, CXCL5, MTFMT, JAK2, CCL7, ASCC3, MCM8, DCLRE1B, GIMAP2, CBLN3, PCOLCE2, DST, STON1, SYCP2, AHR, H2AZ2, ARPC5, PKD2, EVA1A, BRWD1, EDIL3, WASHC3,
RCOR3, GCSH, RABL2B, CCDC68, COPB1, C11orf71, PCDHB7, SERF1B, LAMA4, SERF1A, SPC25, FAN1, PASK, PDE5A, ZNF561-AS1, MRPS16, NR4A3, PRKAA2, SENP7, HAUS3, MED19, CYLD, LMBRD2, RNPC3, WIPI1,
ERI2, APOOL, CUL4A, PIN4, ZNHIT3, BBIP1, PNPT1, AHNAK, SEPTIN14, DEFB103B, DCBLD2, STK32A, MFSD6, MTREX, TSTD3P, OR2L13, SMC5, PDC, WDR12, SEMA4D, ZNF302, UFL1, IGSF5, ABI1, QPCT,
SCEL, SPAST, SLC2A3, FSHR, ALG10B, CRACD, P2RY14, KDSR, HGF, SPDYE3, BTN2A1, PPM1A, LPP, IMPACT, TMEM100, TRPC3, ZMYM4, ZNF276, ALG10, ELOVL7, C15orf61, SHOC2, CCDC90B, SOSTDC1, SCG3,
SLC6A15, MSH4, EIF4E, TTC14, MS4A7, BBS4, KLHL4, FGB, CATSPERE, ZCCHC4, CDIN1, GALNT15, LOX, GDAP2, ZBTB1, POTEF, LIG4, NREP, DNAI4, MANBA, KCND2, FBXO22, DCAF4L2, TPR, SLC35A3,
THSD4, MALT1, PWWP3B, PSMD5, ISOC1, ARHGEF35, RAB11FIP2, SLC12A2, REST, MTAP, ATP13A3, TBC1D32, VEZF1, ZNF418, KLHDC1, APP, MTHFD2L, PPP5D1P, ZNF366, FNDC3A, IBTK, LZTFL1, CAND1, MINDY3, PSMA8,
PCDH8, PTGER3, SNRNP27, CDK19, MNDA, TP53TG3B, IFT54, GLT8D2, TP53TG3, ATP23, CHD9, RNF114, DNAAF6, CCDC47, DDX17, PPP2R1B, NAALADL2, NUP58, TRIM61, GLYATL3, IGFBP1, CREM, PIGB, THUMPD3, CDH10,
ZNF621, TMED5, TDP2, TRPA1, AADAC, PCMTD1, CTBS, PWWP2A, WBP4, YWHAZ, NADK2, LYRM7, MDM2, PCGF3, TRAPPC6B, CCDC186, PDXDC1, NARS2, MAT2B, BCKDHB, ZFAND1, TAF5, TFPI, RBM7, HIVEP2,
FIGNL1, ZFR, RUFY3, GLYAT, SLCO2B1, INHBA, RBM17, ADAMTS1, RPS27L, OGA, MSANTD4, SCN1A, PTHLH, GTF2IRD2B, KRCC1, FCGR1A, HP1BP3, ST8SIA4, NOXRED1, SPDYE1, SPDYE5, STXBP5, RPL19, CLGN, C1orf141,
C15orf40, TBX22, ZNF92, HAUS6, ZNF250, SPDYE6, NR2C1, MAL2, SMARCAD1, ACSL6, ENPP5, PPFIA2, ST7L, SUZ12, NR3C1, VTA1, PRKCI, MDH1B, CLXN, GLRB, PLAC8, SLC9B2, TMEM33, TMBIM4, MANEA,
ZNF107, ZNF410, SPTA1, PDE11A, RAB23, CD83, CYP3A43, UVSSA, AMMECR1L, SGCZ, PTPRQ, GOLT1B, SMIM15, TIAM2, HEMGN, DNAJC21, PSMA4, CREBL2, GTF2IRD2, OXNAD1, ANXA5, LRCH2, AP1S2, MSTN, ZNF649,
FZD6, CANX, RNLS, SAMD12, TUT4, CBFB, BIRC6, CHMP5, CFTR, SLC2A13, KRABD5, TRIM41, TIA1, ARHGAP5, CBL, GYPA, CORO2A, EP300, SLAMF8, CHORDC1, SPIRE1, GINS1, CHSY1, RPRD1A, PVR,
RNF128, HCFC2, SLC22A15, MAGI1, DSTN, SGPL1, ZNF658, TAGAP, ZNF678, ARV1, CERT1, TNK1, MYOT, ZNF331, EDN3, HDIP1, NDUFA5, DNAJA4, SNX16, STEEP1, RPRD2, CALD1, RP2, RIOK3, CFAP97,
JRKL, GRM6, LRRTM3, RDX, ASB4, HSD17B11, CEP126, LYPLA1, CENPS, IFIT5, ADH1A, MID2, TMEM168, OR51E2, SYT11, VAMP7, GLRX3, SMC2, MYO5A, ZNF347, OCIAD1, NPY1R, ZDHHC20, COPA, PARM1,
LRP2BP, FANCF, PPIL3, TRIM58, METTL8, PRPS2, RPS6KB1, TIPRL, PKD1L2, DFFA, ADAMTS19, QKI, TMPRSS11E, MREG, KPNA4, PRKG2, CLUL1, FUNDC2, MIMS2, RSRC2, UQCRQ, MICB, ASAH1, VPS41, MAN2B2,
NSD2, HAUS2, ERRFI1, STX17, HLA-DRB1, ZNF81, ZNF461, TM4SF18, FAM13C, SENP6, CHUK, NR1H4, LRRCC1, MBTPS2, DDO, ADH7, NSUN5, YWHAE, DHRSX, BCAP29, SHC1, PXYLP1, H3C10, MASP2, SH2D4A,
VAMP4, PTPN21, TCF7L2, ZNF680, LRP1, RIPK4, CIP2A, SH2D1B, STIM2, RADX, CCDC170, SCAMP1, ITGA4, RIMOC1, ITGA1, KERA, C9orf85, CCDC136, ZNG1F, ZNG1E, ZNG1C, ALDH8A1, ZNG1A, LGALS3BP, CATSPERT,
TM9SF3, PDE6A, MGAT2, BKGD, PTPRG, IFT22, PCDH19, MAPK1, ZNF420, DDX21, TLR10, IL17RB, ING1, DIDO1, URI1, KRT73, CDC73, LGALSL, DNAJA2, TOR1A, G2E3, ACADM, KIF2A, LEPR, POLR1D,
DICER1, CSKMT, ZNF195, RSRC1, DIPK2A, BDP1, COPS2, MTMR2, ITM2A, ZNRF2, OPN3, AHI1, ATP6V0A2, SEL1L3, ZNG1B, PMP2, FOXP2, ZNF607, ZNF780A, ZXDC, ZNF507, CCDC125

Link: http://www.targetscan.org/cgi-bin/targetscan/vert_70/targetscan.cgi?mirg=hsa-miR-380
